Gene set: GOBP_ENAMEL_MINERALIZATION
Species: Homo sapiens
Database: MSigDB 2026.2.Hs, GO biological process
Description: enamel mineralization
Exact source: GO:0070166

Members (13):
- MMP20 (matrix metallopeptidase 20)
- AMTN (amelotin)
- ENAM (enamelin)
- AMELX (amelogenin X-linked)
- CFTR (CF transmembrane conductance regulator)
- FAM20A (FAM20A golgi associated secretory pathway pseudokinase)
- TBX1 (T-box transcription factor 1)
- STIM1 (stromal interaction molecule 1)
- AMELY (amelogenin Y-linked)
- SLC24A4 (solute carrier family 24 member 4)
- ODAPH (odontogenesis associated phosphoprotein)
- FAM20C (FAM20C golgi associated secretory pathway kinase)
- SLC4A2 (solute carrier family 4 member 2)
